Organism: Mus musculus
Source: Gene Ontology annotations
Aspect: biological process
Evidence codes: IBA biological aspect of ancestor; IEA electronic annotation; IGI genetic interaction; IMP mutant phenotype; ISO sequence orthology; ISS sequence or structural similarity; TAS traceable author statement

Genes annotated directly (9):
- Enpp1 (ectonucleotide pyrophosphatase/phosphodiesterase 1): involved in, ISO
- Gfpt1 (glutamine fructose-6-phosphate transaminase 1): involved in, ISO
- Grb10 (growth factor receptor bound protein 10): involved in, TAS PMID:15664450; ISO
- Gsk3b (glycogen synthase kinase 3 beta): involved in, IMP PMID:31553910
- Inpp5k (inositol polyphosphate 5-phosphatase K): involved in, IMP PMID:19250614; IBA; IEA; ISO
- Mir1a-1 (microRNA 1a-1): involved in, IGI with RNAcentral:URS000075D8E6_10090 (occurs in fetal cardiomyocyte) PMID:24481529
- Mir1a-2 (microRNA 1a-2): involved in, IGI with RNAcentral:URS000069B691_10090 (occurs in fetal cardiomyocyte) PMID:24481529
- Pask (PAS domain containing serine/threonine kinase): involved in, ISS; IBA; IEA; ISO
- Prkag3 (protein kinase, AMP-activated, gamma 3 non-catalytic subunit): acts upstream of or within, IMP PMID:15857891

GO term: negative regulation of glycogen biosynthetic process
Any process that stops, prevents, or reduces the frequency, rate or extent of the chemical reactions and pathways resulting in the formation of glycogen.
Identifier: GO:0045719
Synonyms: down regulation of glycogen biosynthetic process; down-regulation of glycogen biosynthetic process; downregulation of glycogen biosynthetic process; negative regulation of glycogen anabolism; negative regulation of glycogen biosynthesis; negative regulation of glycogen formation
Parent terms: is a regulation of glycogen biosynthetic process; is a negative regulation of macromolecule biosynthetic process; is a negative regulation of glycogen metabolic process
Regulates: negatively regulates glycogen biosynthetic process
